Set: abnormality of the salivary glands
Species: Homo sapiens
Database: Harmonizome dataset HPO Gene-Disease Associations
Link: http://compbio.charite.de/hpoweb/showterm?id=HP:0010286
Set type: phenotype
Association: gene-phenotype associations by mapping disease genes to disease phenotypes
Measurement: association by data aggregation

Genes (15):
- ATP2A2 (ATPase sarcoplasmic/endoplasmic reticulum Ca2+ transporting 2)
- FGF10 (fibroblast growth factor 10)
- FGFR2 (fibroblast growth factor receptor 2)
- FGFR3 (fibroblast growth factor receptor 3)
- FLCN (folliculin)
- GRHL3 (grainyhead like transcription factor 3)
- IRF6 (interferon regulatory factor 6)
- MLH1 (mutL homolog 1)
- MSH2 (mutS homolog 2)
- MSH6 (mutS homolog 6)
- NOD2 (nucleotide binding oligomerization domain containing 2)
- OGDH (oxoglutarate dehydrogenase)
- SOX10 (SRY-box transcription factor 10)
- TCOF1 (treacle ribosome biogenesis factor 1)
- TP63 (tumor protein p63)
